Disease: prune belly syndrome
Species: Danio rerio
Database: Alliance of Genome Resources disease annotations
Description: A syndrome that is characterized by megacystis with disorganized detrusor muscle, cryptorchidism, and thin abdominal musculature with overlying lax skin and that has material basis in homozygous mutation in the CHRM3 gene on chromosome 1q43.
Identifier: DOID:0060889
Synonyms: abdominal muscle deficiency syndrome; absence of abdominal muscles with urinary tract abnormality and cryptorchidism; congenital absence of the abdominal muscles; Eagle-Barrett syndrome; EGBRS; Obrinsky syndrome
Parent terms: is a autosomal recessive disease; is a syndrome; is a Multiple Abnormalities
Evidence codes: IEA electronic annotation

Associated genes (2):
- chrm3a (cholinergic receptor, muscarinic 3a): implicated via orthology, IEA based on CHRM3 (Hsa)
- chrm3b (cholinergic receptor, muscarinic 3b): implicated via orthology, IEA based on CHRM3 (Hsa)
